# PUERARIN

Organism: Homo sapiens
Source: Probes & Drugs

Targets (4):
- CA7 (carbonic anhydrase 7): biochemical pActivity 6.34
- HTR2C (5-hydroxytryptamine receptor 2C): modulator
- TRPV4 (transient receptor potential cation channel subfamily V member 4): activator; biochemical pActivity 4.77
- CA12 (carbonic anhydrase 12): biochemical pActivity 6.29
